# papilla of larval anterior spiracle

Organism: Drosophila melanogaster
Source: FlyBase phenotype annotations (phenotypic class, or the anatomical structure affected)

Retractable finger of the anterior spiracle of the third instar larva. Each has a spiracular opening and serves as a spiracular duct. There are 8 of these per spiracle: 4 long and 4 short.

Genes whose perturbation gives this phenotype (1):
- Ser (Serrate): Ser<Rx103> PMID:8162853; Ser<RX107> PMID:8162853; Ser<Rx112> PMID:8162853; 4 more

Identifier: FBbt:00000408
Parent terms: is a integumentary specialization; part of embryonic/larval anterior spiracle
